regulation of low-density lipoprotein particle receptor catabolic process
Macaca mulatta, Gene Ontology annotations

Any process that modulates the frequency, rate or extent of the chemical reactions and pathways resulting in the breakdown of low-density lipoprotein particle receptors.

Identifier: GO:0032803
Synonyms: regulation of LDLr catabolic process; regulation of LDLr catabolism; regulation of low-density lipoprotein receptor breakdown; regulation of low-density lipoprotein receptor catabolic process; regulation of low-density lipoprotein receptor catabolism; regulation of low-density lipoprotein receptor degradation
Parent terms: is a regulation of protein catabolic process; is a regulation of receptor catabolic process
Regulates: regulates low-density lipoprotein particle receptor catabolic process
Child terms with annotated genes: negative regulation of low-density lipoprotein particle receptor catabolic process (2); positive regulation of low-density lipoprotein particle receptor catabolic process (2)
Aspect: biological process
Evidence codes: IEA electronic annotation

Genes annotated directly (1):
- MYLIP (myosin regulatory light chain interacting protein): involved in, IEA

Further genes annotated to more specific terms (4):
FURIN PCSK9 APOE ANXA2
